positive regulation of interleukin-10 production
Bos taurus, Gene Ontology annotations

Any process that activates or increases the frequency, rate, or extent of interleukin-10 production.

Identifier: GO:0032733
Synonyms: positive regulation of IL-10 production; up regulation of interleukin-10 production; up-regulation of interleukin-10 production; upregulation of interleukin-10 production
Parent terms: is a positive regulation of cytokine production; is a regulation of interleukin-10 production
Regulates: positively regulates interleukin-10 production
Aspect: biological process
Evidence codes: IBA biological aspect of ancestor; IEA electronic annotation; ISS sequence or structural similarity

Genes annotated directly (5):
- CD28 (CD28 molecule): involved in, IEA; ISS
- CD40LG (CD40 ligand): involved in, ISS
- F2RL1 (F2R like trypsin receptor 1): involved in, IEA; ISS
- ISG15 (ISG15 ubiquitin like modifier): involved in, ISS; IEA
- TIGIT (T cell immunoreceptor with Ig and ITIM domains): involved in, IBA; IEA

Genes annotated directly: involved in, IEA (15):
CD274, CLEC7A, IL12B, IL13, IL23A, IL4, IL6, INAVA, IRF4, PLCG2, PYCARD, RBM47, STAT3, SYK, TLR9
